Organism: Xenopus tropicalis
Source: Alliance of Genome Resources disease annotations
Evidence codes: IEA electronic annotation

Associated genes (1):
- spi1 (Spi-1 proto-oncogene): implicated via orthology, IEA based on SPI1 (Hsa)

Disease: agammaglobulinemia 10
An agammaglobulinemia that is characterized by early-childhood onset of recurrent viral and bacterial infections affecting various organ systems, particularly the sinopulmonary system, and that has material basis in heterozygous mutation in the SPI1 gene on chromosome 11p11.
Identifier: DOID:0081142
Synonyms: agammaglobulinemia 10, autosomal dominant; agammaglobulinemia, autosomal dominant, due to SPI1 defect; AGM10
Parent terms: is a autosomal dominant disease; is a agammaglobulinemia
